# MP_ENHANCED_AVOIDANCE_LEARNING_BEHAVIOR

Organism: Mus musculus
Source: MSigDB 2026.2.Mm, Mammalian Phenotype Ontology

enhanced ability to associate a previously neutral stimulus with an unpleasant or punishing stimuli so that the animal learns to avoid the previously neutral stimulus

Members (5):
Slc9a5, Wfs1, Fyn, Ubr1, Septin14

Exact source: MP:0012313
